cellular response to transforming growth factor beta stimulus
Drosophila melanogaster, Gene Ontology annotations

Any process that results in a change in state or activity of a cell (in terms of movement, secretion, enzyme production, gene expression, etc.) as a result of a transforming growth factor beta stimulus.

Identifier: GO:0071560
Synonyms: cellular response to TGF-beta stimulus; cellular response to TGFbeta stimulus
Parent terms: is a cellular response to growth factor stimulus; is a response to transforming growth factor beta
Aspect: biological process
Evidence codes: IGI genetic interaction

Genes annotated directly (2):
- Sumo (Small ubiquitin like modifier): involved in, IGI with dpp PMID:18794353
- lwr (lesswright): involved in, IGI with dpp PMID:18794353
